TG(18:1(11Z)/18:0/20:3n6)
Homo sapiens, Harmonizome dataset HMDB Metabolites of Enzymes

Link: http://www.hmdb.ca/metabolites/HMDB49144
Set type: metabolite
Association: protein-metabolite associations by manual literature curation
Measurement: association by literature curation

Genes (34):
- CES1 (carboxylesterase 1)
- LIPE (lipase E, hormone sensitive type)
- MTTP (microsomal triglyceride transfer protein)
- LIPF (lipase F, gastric type)
- PNLIPRP1 (pancreatic lipase related protein 1)
- PNPLA3 (patatin like domain 3, 1-acylglycerol-3-phosphate O-acyltransferase)
- CEL (carboxyl ester lipase)
- DGAT2 (diacylglycerol O-acyltransferase 2)
- CD36 (CD36 molecule (CD36 blood group))
- PNLIPRP2 (pancreatic lipase related protein 2 (gene/pseudogene))
- APOC3 (apolipoprotein C3)
- APOE (apolipoprotein E)
- PNLIP (pancreatic lipase)
- APOA5 (apolipoprotein A5)
- APOA1 (apolipoprotein A1)
- PNPLA4 (patatin like domain 4, phospholipase and triacylglycerol lipase)
- APOB (apolipoprotein B)
- DGAT1 (diacylglycerol O-acyltransferase 1)
- CPT1B (carnitine palmitoyltransferase 1B)
- MGLL (monoglyceride lipase)
- PLB1 (phospholipase B1)
- CETP (cholesteryl ester transfer protein)
- CPT2 (carnitine palmitoyltransferase 2)
- P4HB (prolyl 4-hydroxylase subunit beta)
- LIPG (lipase G, endothelial type)
- LIPA (lipase A, lysosomal acid type)
- SLC27A1 (solute carrier family 27 member 1)
- MOGAT1 (monoacylglycerol O-acyltransferase 1)
- LPL (lipoprotein lipase)
- MOGAT2 (monoacylglycerol O-acyltransferase 2)
- APOA4 (apolipoprotein A4)
- LIPC (lipase C, hepatic type)
- MOGAT3 (monoacylglycerol O-acyltransferase 3)
- CPT1A (carnitine palmitoyltransferase 1A)
